Organism: Mus musculus (genes given as human orthologs)
Source: Harmonizome dataset MPO Gene-Phenotype Associations
Set type: phenotype
Association: gene-phenotype associations from phenotyping studies of knockout mice
Measurement: association by various assays depending on phenotype

Genes (114):
DDB2, RHOB, PLCL1, MSH2, RGPD1, PPARD, PTPRT, ATG4C, COP1, MAPK8, FPR2, CEBPA, XPA, DMTF1, TRPV1, TGFBR2, CYLD, FLCN, TP53INP1, PMS2, MIF, MTF1, CDKN2A, BUB3, GADD45A,
POLH, CD226, NFE2L2, UIMC1, STK11, PRKCH, MAD2L1, CHORDC1, TREX2, CYGB, SAMD9L, BUB1B, MAP3K6, IFNAR1, CAT, ERRFI1, PRF1, NCOA3, VHL, FOLR1, KLF10, PTGS2, ERCC8, PTCH1, PPARGC1A,
CDC25A, RASSF1, CHFR, XPC, IP6K2, NFE2, CAV1, LYST, BUB1, IL22, TP53, SF1, SKI, TGFBI, CUL9, RALGAPA2, BIN3, IL12A, SLC7A11, EPHA2, CDKN1A, AHR, HMGN1, FOXM1, PER2,
NIT1, GAST, TSC1, ERCC6, THBS2, PAQR3, CHEK2, TP53BP2, PTEN, BLM, APC, POLG, NBN, TNFSF10, BRCA1, NLRP12, SKIL, DNAI7, PPARG, MAP3K8, ERCC2, RAE1, FHIT, WWOX, MXI1,
PPP2R1A, CEACAM1, WIF1, IL22RA2, NDRG1, UACA, B3GNT6, IFNAR2, CDKN1B, IRF1, HINT1, NLRP6, EGR1, TP73

Gene set: increased incidence of induced tumors
higher than normal frequency of tumor incidence induced by a carcinogen, mutagen or virus (Mammalian Phenotype Ontology, MP_0002021)
Link: http://www.informatics.jax.org/searches/Phat.cgi?id=MP:0002021
